microRNA set: EEF1B2
Species: Homo sapiens
Database: miEAA, NPInter precursor

microRNAs (1):
hsa-mir-26a-1
